Organism: Homo sapiens
Source: miEAA, miRTarBase mature

microRNAs (14):
hsa-miR-6799-5p hsa-miR-6134 hsa-miR-499a-3p hsa-miR-3689d hsa-miR-499b-3p hsa-miR-181a-5p hsa-miR-8485 hsa-miR-377-3p hsa-miR-6721-5p hsa-miR-654-5p hsa-miR-6851-5p hsa-miR-6886-5p hsa-miR-1286 hsa-miR-541-3p

microRNA set: FXYD6
